Adenylate Cyclase Inhibiting G Protein-Coupled Glutamate Receptor Activity (GO:0001640)
Homo sapiens, Enrichr library GO Molecular Function 2026

Set type: genes annotated to a Gene Ontology molecular function
Resource: http://www.geneontology.org/

Genes (9):
GRM8, GRM3, GRIK3, GRM6, GRM4, GRM5, GRM2, GRM1, GRM7
